Disease: Familial Multiple Coagulation Factor Deficiency I
Species: Homo sapiens
Database: Rat Genome Database disease ontology annotations
Identifier: DOID:9000717
Synonyms: F5F8D; F5F8D1; Factor V And Factor VIII, Combined Deficiency Of; FACTOR V AND FACTOR VIII, COMBINED DEFICIENCY OF, 1; FACTOR V AND FACTOR VIII, COMBINED DEFICIENCY OF, TYPE 1; Factor V And Factor VIII, Combined Deficiency Of, With Normal Protein C And Protein C Inhibitor
Parent terms: is a factor VIII deficiency; is a factor V deficiency
Evidence codes: IAGP association of genotype and phenotype

Genes annotated directly (2):
- LMAN1 (lectin, mannose binding 1): IAGP from ClinVar; IAGP from OMIM; IAGP from ClinVar PMID:25741868; 1 more
- MCFD2 (multiple coagulation factor deficiency 2, ER cargo receptor complex subunit): IAGP from ClinVar PMID:25741868
